Organism: Homo sapiens
Source: DisGeNET, all sources
Class: Disease or Syndrome

Score 0.3 or more (6):
EPB41 SPTB SLC4A1 SPTA1 GYPC EPB42

Score 0.1 to 0.3 (6):
AMMECR1 ACSL4 GATA1 KCNE5 TRNT1 NHLRC2

Score below 0.1, mostly text-mined (11):
CR1, ACTB, ADD2, ANK1, CAT, G6PD, TNF, UGT8, PLA1A, SNORD96B, IH

Disease: Elliptocytosis, Hereditary
UMLS: C0013902
